# gluconeogenesis

Organism: Candida parapsilosis CDC317
Source: Gene Ontology annotations
Aspect: biological process
Evidence codes: IEA electronic annotation

The formation of glucose from noncarbohydrate precursors, such as pyruvate, amino acids and glycerol.

Genes annotated directly (1):
- PCK1 (phosphoenolpyruvate carboxykinase): acts upstream of or within, IEA

Identifier: GO:0006094
Synonyms: glucose biosynthesis; glucose biosynthetic process
Parent terms: is a glucose metabolic process; is a hexose biosynthetic process
